Organism: Mus musculus
Source: RegNetwork

Targets (21):
- Birc5 (baculoviral IAP repeat-containing 5)
- Ccnd1 (cyclin D1)
- Ccnd2 (cyclin D2)
- Ccnd3 (cyclin D3)
- Crebbp (CREB binding protein)
- Ctbp1 (C-terminal binding protein 1)
- Ctbp2 (C-terminal binding protein 2)
- Ctnnb1 (catenin beta 1)
- Dact2 (dishevelled-binding antagonist of beta-catenin 2)
- Ep300 (E1A binding protein p300)
- Fosl1 (fos-like antigen 1)
- Jun (Jun proto-oncogene, AP-1 transcription factor subunit)
- Jup (junction plakoglobin)
- Mitf (melanogenesis associated transcription factor)
- Mmp7 (matrix metallopeptidase 7)
- Myc (Myc proto-oncogene, bHLH transcription factor)
- Nlk (nemo like kinase)
- Ppard (peroxisome proliferator activator receptor delta)
- Ruvbl1 (RuvB-like AAA ATPase 1)
- Smad4 (SMAD family member 4)
- Sox17 (SRY (sex determining region Y)-box 17)

Regulator: Tcf7 (transcription factor 7, T cell specific)
